GO term: cranial skeletal system development
Species: Sus scrofa
Database: Gene Ontology annotations
Description: The process whose specific outcome is the progression of a cranial skeletal system over time, from its formation to the mature structure. The cranial skeletal system is the skeletal subdivision of the head, and includes the skull (cranium plus mandible), pharyngeal and/or hyoid apparatus.
Identifier: GO:1904888
Parent terms: is a animal gross anatomical part developmental process
Child terms with annotated genes: embryonic cranial skeleton morphogenesis (9); craniofacial suture morphogenesis (5)
Aspect: biological process
Evidence codes: IEA electronic annotation

Genes annotated directly: involved in, IEA (9):
- CEP55 (centrosomal protein 55)
- CHRD (chordin)
- COLEC10 (collectin subfamily member 10)
- CTNNB1 (catenin beta 1)
- EDNRA (endothelin receptor type A)
- FGFR2 (fibroblast growth factor receptor 2)
- FOXE1 (forkhead box E1)
- GNA11 (G protein subunit alpha 11)
- RIC1 (RIC1 homolog, RAB6A GEF complex partner 1)

Further genes annotated to more specific terms (12):
- EIF4A3 (eukaryotic translation initiation factor 4A3)
- FREM1 (FRAS1 related extracellular matrix 1)
- HOXA1 (homeobox A1)
- IRX5 (iroquois homeobox 5)
- LHX1 (LIM homeobox 1)
- MTHFD1L (methylenetetrahydrofolate dehydrogenase (NADP+ dependent) 1 like)
- NEUROG1 (neurogenin 1)
- NIPBL (NIPBL cohesin loading factor)
- PDGFRA (platelet derived growth factor receptor alpha)
- RAB23 (RAB23, member RAS oncogene family)
- TIFAB (TIFA inhibitor)
- TWIST1 (twist family bHLH transcription factor 1)
